Organism: Bos taurus
Source: Gene Ontology annotations
Aspect: biological process
Further genes annotated only to more specific terms: 568
Evidence codes: ISS sequence or structural similarity

Genes annotated directly (1):
- YTHDF2 (YTH N6-methyladenosine RNA binding protein F2): involved in, ISS

GO term: organelle assembly
The aggregation, arrangement and bonding together of a set of components to form an organelle. An organelle is an organized structure of distinctive morphology and function. Includes the nucleus, mitochondria, plastids, vacuoles, vesicles, ribosomes and the cytoskeleton. Excludes the plasma membrane.
Identifier: GO:0070925
Parent terms: is a organelle organization; is a cellular component assembly
Child terms with annotated genes: autophagosome assembly (55); acrosome assembly (18); phagolysosome assembly (10); female pronucleus assembly (2); male pronucleus assembly (1); multivesicular body assembly (7); cilium assembly (240); extracellular exosome assembly (1); postsynaptic specialization assembly (10); membraneless organelle assembly (238); melanosome assembly (3); spine apparatus assembly (1)
